Organism: Mus musculus
Source: Mouse Genome Informatics, Mammalian Phenotype annotations of single-gene genotypes

Genes whose perturbation gives this phenotype (35):
- Ddx21 (DExD box helicase 21): Ddx21<em1(IMPC)Bay>/Ddx21<em1(IMPC)Bay>
- Lsm2 (LSM2 homolog, U6 small nuclear RNA and mRNA degradation associated): Lsm2<em1(IMPC)Bay>/Lsm2<em1(IMPC)Bay>
- Cog1 (component of oligomeric golgi complex 1): Cog1<em1(IMPC)Bay>/Cog1<em1(IMPC)Bay>
- Sart3 (squamous cell carcinoma antigen recognized by T cells 3): Sart3<em1(IMPC)Bay>/Sart3<em1(IMPC)Bay>
- Mbip (MAP3K12 binding inhibitory protein 1): Mbip<em1(IMPC)J>/Mbip<em1(IMPC)J>
- Tbcb (tubulin folding cofactor B): Tbcb<em1(IMPC)Bay>/Tbcb<em1(IMPC)Bay>
- Haus4 (HAUS augmin-like complex, subunit 4): Haus4<em1(IMPC)J>/Haus4<em1(IMPC)J>
- Ttc1 (tetratricopeptide repeat domain 1): Ttc1<em1(IMPC)Mbp>/Ttc1<em1(IMPC)Mbp>
- Nup93 (nucleoporin 93): Nup93<em1(IMPC)Mbp>/Nup93<em1(IMPC)Mbp>
- Eny2 (ENY2 transcription and export complex 2 subunit): Eny2<em1(IMPC)Bay>/Eny2<em1(IMPC)Bay>
- Dhx8 (DEAH-box helicase 8): Dhx8<em1(IMPC)Mbp>/Dhx8<em1(IMPC)Mbp>
- Cherp (calcium homeostasis endoplasmic reticulum protein): Cherp<em1(IMPC)J>/Cherp<em1(IMPC)J>
- Bld (blind): Bld/Bld PMID:448262
- Tbcc (tubulin-specific chaperone C): Tbcc<em1(IMPC)J>/Tbcc<em1(IMPC)J>
- Taf5 (TATA-box binding protein associated factor 5): Taf5<em1(IMPC)J>/Taf5<em1(IMPC)J>
- Anxa7 (annexin A7): Anxa7<tm1Pll>/Anxa7<+> PMID:32923441
- Thoc7 (THO complex 7): Thoc7<em1(IMPC)J>/Thoc7<em1(IMPC)J>
- Ddx46 (DEAD box helicase 46): Ddx46<em1(IMPC)Tcp>/Ddx46<em1(IMPC)Tcp>
- Thoc3 (THO complex 3): Thoc3<em1(IMPC)J>/Thoc3<em1(IMPC)J>
- Ruvbl2 (RuvB-like AAA ATPase 2): Ruvbl2<em1(IMPC)Bay>/Ruvbl2<em1(IMPC)Bay>
- Wnt6 (WNT family member 6): Wnt6<tm1Akis>/Wnt6<tm1Akis> PMID:23175771
- Ttk (Ttk protein kinase): Ttk<em1(IMPC)J>/Ttk<em1(IMPC)J>
- Hand1 (heart and neural crest derivatives expressed 1): Hand1<tm1Jcc>/Hand1<tm1Jcc> PMID:23911935; Hand1<tm2.1Jcc>/Hand1<tm2.1Jcc> PMID:23911935
- Osbp (oxysterol binding protein): Osbp<em1(IMPC)Tcp>/Osbp<em1(IMPC)Tcp>
- Ddx47 (DEAD box helicase 47): Ddx47<em1(IMPC)Bay>/Ddx47<em1(IMPC)Bay>
- Eif4e (eukaryotic translation initiation factor 4E): Eif4e<Tn(pb-Act-RFP)1Xwu>/Eif4e<Tn(pb-Act-RFP)1Xwu> PMID:34013332
- Dnah11 (dynein, axonemal, heavy chain 11): Dnah11<iv>/Dnah11<iv> PMID:1638728
- Pdcd7 (programmed cell death 7): Pdcd7<em1(IMPC)Mbp>/Pdcd7<em1(IMPC)Mbp>
- Exosc7 (exosome component 7): Exosc7<em1(IMPC)Bay>/Exosc7<em1(IMPC)Bay>
- Itgb1 (integrin beta 1 (fibronectin receptor beta)): Itgb1<tm13.1Ref>/Itgb1<tm13.1Ref> PMID:22561348
- Tubgcp2 (tubulin, gamma complex component 2): Tubgcp2<em1(IMPC)Tcp>/Tubgcp2<em1(IMPC)Tcp>
- Wdr73 (WD repeat domain 73): Wdr73<em1(IMPC)J>/Wdr73<em1(IMPC)J>
- Rad54l2 (RAD54 like 2 (S. cerevisiae)): Rad54l2<em1(IMPC)Tcp>/Rad54l2<em1(IMPC)Tcp>
- Gspt1 (G1 to S phase transition 1): Gspt1<em1(IMPC)Bay>/Gspt1<em1(IMPC)Bay>
- Taf12 (TATA-box binding protein associated factor 12): Taf12<em1(IMPC)Mbp>/Taf12<em1(IMPC)Mbp>

Further genes annotated to more specific terms (90):
4930590J08Rik Aatf Adamts1 Adcyap1 Axin1 B3galnt1 Bmal1 Brca1 Brk1 Btf3 C3 Cct8 Cdc73 Cdh1 Cdx2 Cfap276 Clptm1 Cops2 Csf1 Cxxc1 Dctn6 Ddr1 Dux Eif2s1 Eif3f
Eomes Esr1 Exosc2 Fgf4 Fkbp4 Fzd4 Ghr Gpx4 Greb1 Hmx3 Hormad1 Hspa5 Il11ra1 Il6st Isy1 Kansl3 Kdm3b Kif11 Klf5 Lif Lpar3 Mcl1 Mcrs1 Mdm2 Med20
Mga Mmachc Mrc1 Nars1 Nifk Nos3 Nup155 Olfm1 Pcyt1a Per1 Pold2 Polr1d Polr2b Polr2j Prl Prmt1 Prpf4b Psmc3 Psmc4 Ptgs2 Ptpn11 Rbbp4 Rint1 Rybp Scfd1
Smarcb1 Sptb Taf13 Taf1c Taf1d Tomm20 Trim59 Ttc4 Tyrobp Upf1 Vezt Zc3h4 Zfp830 Znhit1 Znhit2

Phenotype: abnormal embryo implantation
anomaly in the process in which the blastocyst and/or the uterine environment to successfully synchronize allowing attachment of the blastocyst to the epithelial lining of the uterus, its penetration through the epithelium and any subsequent physiological interactions necessary to sustain embryonic development
Identifier: MP:0001727
Parent terms: is a abnormal pregnancy
Child terms with annotated genes: failure of embryo implantation (55); impaired embryo implantation (18); impaired spacing of implantation sites (2); twin decidual capsule (1); delayed embryo implantation (2); abnormal uterine-embryonic axis (1); abnormal luminal closure (2); abnormal embryo apposition (1); abnormal embryo attachment (2); empty decidua capsularis (22)
